age related macular degeneration 9
Rattus norvegicus, Alliance of Genome Resources disease annotations

An age related macular degeneration conferred by variation in the C3 gene on chromosome 19p13.

Identifier: DOID:0110021
Synonyms: ARMD9
Parent terms: is a age related macular degeneration
Evidence codes: IEA electronic annotation

Associated genes (1):
- C3 (complement C3): implicated via orthology, IEA based on C3 (Hsa)
